Organism: Bos taurus
Source: Gene Ontology annotations
Aspect: molecular function
Evidence codes: IBA biological aspect of ancestor; IEA electronic annotation; ISS sequence or structural similarity

Genes annotated directly (3):
- UCK1: enables, IEA; ISS; IBA
- UCK2: enables, IEA
- UCKL1: enables, IEA; IBA

GO term: uridine kinase activity
Catalysis of the reaction: ATP + uridine = ADP + UMP.
Identifier: GO:0004849
Synonyms: uridine phosphokinase activity
Parent terms: is a nucleoside kinase activity
